Organism: Schizosaccharomyces pombe
Source: PomBase single-locus phenotype annotations

Genes whose perturbation gives this phenotype (3):
- rga2 (putative Rho-type GTPase-activating protein Rga2): rga2+ (wild_type, Overexpression, Substance quantification) PMID:18793338
- rho1 (Rho family GTPase Rho1): rho1-G15V (amino_acid_mutation, Overexpression, Substance quantification) PMID:8887550
- yam8 (plasma membrane stretch-activated calcium ion channel Yam8): yam8delta (deletion, Enzyme assay data) PMID:11016847; ehs1-1 (amino_acid_mutation, Not assayed or wild type, Enzyme assay data) PMID:11016847

Further genes annotated to more specific terms (7):
bgs4, gas2, ghs2, pmr1, gas1, ags1, bgs3

Phenotype: decreased galactomannan level
A cell phenotype observed in the vegetative growth phase of the life cycle in which the amount of galactomannan measured in the cell is lower than normal.
Identifier: FYPO:0001195
Synonyms: decreased cellular galactomannan level; decreased galactomannan level during vegetative growth; reduced galactomannan level
Parent terms: is a decreased polysaccharide level during vegetative growth
Child terms with annotated genes: decreased cell wall galactomannan level (8)
